microRNA set: NCOA3
Species: Homo sapiens
Database: miEAA, miRTarBase mature

microRNAs (114):
- hsa-miR-7155-5p
- hsa-miR-6808-3p
- hsa-miR-3927-3p
- hsa-miR-30b-5p
- hsa-miR-603
- hsa-miR-214-3p
- hsa-miR-98-5p
- hsa-miR-4500
- hsa-miR-30a-5p
- hsa-miR-4524b-3p
- hsa-miR-6747-5p
- hsa-let-7c-5p
- hsa-let-7i-5p
- hsa-miR-548c-3p
- hsa-miR-5692b
- hsa-miR-126-5p
- hsa-miR-215-5p
- hsa-miR-4689
- hsa-miR-20b-5p
- hsa-miR-6805-3p
- hsa-miR-4795-3p
- hsa-miR-744-5p
- hsa-miR-1294
- hsa-miR-4641
- hsa-miR-17-5p
- hsa-miR-7973
- hsa-miR-4517
- hsa-miR-4251
- hsa-miR-93-5p
- hsa-miR-3941
- hsa-miR-1200
- hsa-miR-30e-5p
- hsa-miR-21-5p
- hsa-miR-6831-5p
- hsa-miR-608
- hsa-miR-181d-5p
- hsa-miR-520d-5p
- hsa-miR-6858-5p
- hsa-miR-362-3p
- hsa-miR-137-3p
- hsa-miR-4784
- hsa-miR-5692c
- hsa-miR-6819-5p
- hsa-miR-378a-5p
- hsa-miR-30c-5p
- hsa-miR-18a-5p
- hsa-miR-17-3p
- hsa-miR-6165
- hsa-miR-761
- hsa-miR-4789-3p
- hsa-miR-5691
- hsa-miR-335-5p
- hsa-miR-4458
- hsa-miR-181c-5p
- hsa-miR-4722-5p
- hsa-miR-1252-3p
- hsa-miR-302f
- hsa-miR-4455
- hsa-miR-224-5p
- hsa-miR-219b-3p
- hsa-let-7d-5p
- hsa-miR-544b
- hsa-miR-6812-5p
- hsa-miR-329-3p
- hsa-miR-4433a-3p
- hsa-miR-33a-5p
- hsa-let-7e-5p
- hsa-miR-5685
- hsa-miR-4324
- hsa-miR-4664-5p
- hsa-miR-4642
- hsa-miR-4651
- hsa-miR-590-3p
- hsa-miR-181b-5p
- hsa-miR-571
- hsa-miR-5589-5p
- hsa-miR-20a-5p
- hsa-miR-20b-3p
- hsa-miR-519d-3p
- hsa-miR-4731-5p
- hsa-miR-19b-3p
- hsa-miR-3619-5p
- hsa-miR-5583-3p
- hsa-let-7b-5p
- hsa-miR-219a-1-3p
- hsa-miR-524-5p
- hsa-miR-30d-5p
- hsa-miR-3150b-3p
- hsa-miR-3664-5p
- hsa-miR-548t-5p
- hsa-miR-382-3p
- hsa-miR-580-3p
- hsa-miR-342-5p
- hsa-let-7g-5p
- hsa-miR-488-5p
- hsa-miR-379-5p
- hsa-miR-4495
- hsa-miR-8485
- hsa-miR-4690-3p
- hsa-miR-181a-5p
- hsa-miR-4796-3p
- hsa-let-7f-5p
- hsa-miR-6856-3p
- hsa-miR-192-5p
- hsa-miR-219a-2-3p
- hsa-miR-6737-5p
- hsa-miR-29b-3p
- hsa-miR-3529-5p
- hsa-let-7a-5p
- hsa-miR-4316
- hsa-miR-548az-5p
- hsa-miR-106b-5p
- hsa-miR-758-3p
- hsa-miR-4803
